Term: skeletal muscle
Species: Rattus norvegicus
Database: TISSUES (Jensen lab), knowledge channel; confidence from 1 to 5
Description: A usually voluntary muscle made up of elongated, multinucleated, transversely striated muscle fibers, having principally bony attachments.
Identifier: BTO:0001103
Parent terms: is a muscle; part of vertebrate muscular system; part of skeletal system
Aspect: BrendaTissueOBO

Genes annotated directly: confidence 4, UniProtKB-RC (30):
- Acyp2 (acylphosphatase 2)
- Bin1 (bridging integrator 1)
- Cacng1 (calcium voltage-gated channel auxiliary subunit gamma 1)
- Cand2 (cullin-associated and neddylation-dissociated 2 (putative))
- Capn3 (calpain 3)
- Clcn1 (chloride voltage-gated channel 1)
- Eef2k (eukaryotic elongation factor-2 kinase)
- Fbp2 (fructose-bisphosphatase 2)
- Gale (UDP-galactose-4-epimerase)
- Hk2 (hexokinase 2)
- Hspb1 (heat shock protein family B (small) member 1)
- Itga7 (integrin subunit alpha 7)
- Mapk12 (mitogen-activated protein kinase 12)
- Mstn (myostatin)
- Mybph (myosin binding protein H)
- Ncor1 (nuclear receptor co-repressor 1)
- Padi2 (peptidyl arginine deiminase 2)
- Pard6a (par-6 family cell polarity regulator alpha)
- Pdlim3 (PDZ and LIM domain 3)
- Pgam2 (phosphoglycerate mutase 2)
- Phka1 (phosphorylase kinase regulatory subunit alpha 1)
- Prkar2a (protein kinase cAMP-dependent type II regulatory subunit alpha)
- Pvalb (parvalbumin)
- Ryr1 (ryanodine receptor 1)
- Selenow-2
- Smad4 (SMAD family member 4)
- Sptan1 (spectrin, alpha, non-erythrocytic 1)
- Trim55 (tripartite motif-containing 55)
- Usp15 (ubiquitin specific peptidase 15)
- Usp2 (ubiquitin specific peptidase 2)
